Organism: Homo sapiens
Source: ChEA3 tissue library, heart
Content: genes co-expressed with the factor in samples of this tissue

Co-expressed genes (300):
MAGEB3, CCKBR, ST8SIA3, PROKR1, CABS1, NCAPD2P1, OTX2, GAD1, OVOL2, RPL7P50, LHX1, RAB25, TCP11X2, RUBCNL, CAPN13, NKX2-2, KIF5C, OR7E145P, RP11-365D9.1, PSKH2, SALL1, RP11-746P2.3, ERVV-2, CNTNAP2, UGT3A2,
RP11-1396O13.2, MTAPP2, SALL4, ENPP7P11, OR5BH1P, GLYATL1B, COL9A2, NR6A1, RP11-168P6.2, SEMA3E, CSN3, WFDC2, CDCA7, DSCAM, KRT17P1, RPS20P21, AIM2, RASSF10, DEPDC1B, CRYGN, RP11-40A7.2, P3H2, CHRNA3, NPM1P41, RP1-106C24.1,
VN2R10P, CFAP65, FOXI2, HNF1B, SP7, TAC3, KRT17P2, CAB39P1, FOXA1, RP11-726G23.12, OR7E122P, KRT8P38, FDPSP8, RP11-235G24.2, FAM89A, TOX3, HIGD1AP6, AC111200.7, FZD5, ART2P, CPN1, RP11-556G22.1, RP11-686N4.1, RP1-34B20.19, LINGO2,
AMOT, AC104389.32, OR5AO1P, ESRP1, STXBP5L, ATP6V0E1P3, EOMES, CLVS2, AC069513.1, CCDC34, DGKK, FLRT3, RPL7AP71, AC006427.2, CTB-47B11.1, DMBX1, HMX2, PAX1, RPS27P22, SYNGR4, OR51M1, OR7E117P, AL121578.5, CTC-260E6.12, RIPPLY3,
RP11-185O21.1, PROS2P, DUSP4, FGF3, QTRT1P1, SKA1, CHRNB4, TMPRSS2, RPL17P22, ZIC2, NASP, EPHA6, KRT8P31, NETO2, HOXC13, AC109829.2, OR52A1, KRT18P26, RP5-1174J21.2, RARRES2P3, KCNK10, KRT8P49, RP11-325P15.2, PTPN13, PRDM1,
KRTAP21-1, RP11-65E22.2, RP11-142C4.4, RP11-336N8.3, ATOH1, RP11-520B13.8, TRPM6, AC008155.1, KRT8P7, OCSTAMP, APOC1, ARL4AP1, IGLON5, FXYD4, KRT17P6, APLNR, SYNDIG1L, SELENOV, DMRTA2, KIT, RP11-69M1.4, WDHD1, KRT18P8, RP11-56H16.1, CTB-70D19.1,
CPLX2, RP11-533K9.3, RP11-268I9.1, NIFKP3, KRT16P1, ACRV1, CGN, RP5-901A4.4, RP11-698E18.1, ISL1, SP5, AC073091.2, APELA, PLPPR5, HTR5A, CORO2A, NMNAT1P3, RIT2, RP11-328J14.2, BNIP3P38, DPP3P1, HMX1, CRIPTOP7, RP11-162A23.5, TRIM71,
NPM1P42, TAGLN3, SPANXD, AUNIP, ACVR2B, INAVA, SLC10A4, MND1, DNAJA1P6, HAS2, CTD-2060C23.1, RP11-142C4.5, CTC-260E6.7, AC012501.3, RP3-347M6.2, NPSR1, RPL36AP48, H2AP, RPL21P129, RP11-322E11.1, BNIP3P22, UNC5D, FANCD2, NPM1P9, KRT8P10,
NPBWR1, RP11-113A11.3, RPS3AP14, UNC93B6, NDUFS5P1, IGFL1, HHIPL2, RP11-494I9.1, CTAGE14P, WFDC13, KRT18P36, KCNH5, TUBB7P, EPCAM, SOFU1, ENTR1P2, SMARCC1, GH2, RP13-383K5.4, PNKDP1, ZFYVE9P1, TCEA1P1, TPM3P6, CELF4, KRT16P3,
CXCR4, FAM184A, AC092646.1, AC008753.3, MIS18A, XRCC6P4, HHEX, NKX2-3, RP3-406A7.5, RP11-588L15.1, HNRNPA1P61, PRR23D2, HNRNPDLP2, SSU72L3, TMPRSS11E, FOXA3, RIPPLY1, AC005307.3, ST13P2, IL36G, WBP11P1, MINAR1, VIL1, HMGN2P18, RPL12P29,
GLYATL1P4, CTSV, MRPL50P2, BCRP7, RPL15P1, CST5, WNT8A, RP11-298C3.2, OR13H1, RP6-149D17.1, KRT8P43, RP11-1275J23.3, KRT8P19, WNK3, RP11-526I8.2, NIFKP6, KRT18P65, XRCC6P1, TFAMP1, RP11-353J17.3, RP11-530N7.2, DRD5, RSL24D1P3, DPPA3P2, GPX6,
HELLS, GATA3, RP11-54D18.4, AC108039.3, RAD1P2, RPLP0P11, RPS2P35, RPL32P26, RP4-799P18.5, HJURP, SHISAL2B, RFX6, NR5A1, RPS3AP35, RP11-139F4.2, HMGB3P30, RP11-188I24.1, RPL6P7, LIN28A, TBR1, RAB17, SSU72L1, RP11-272G22.2, RP4-700A9.1, TESMIN

Transcription factor: VAX1 (ventral anterior homeobox 1)
